# MP_ABNORMAL_LYMPHOCYTE_MORPHOLOGY

Organism: Mus musculus
Source: MSigDB 2026.2.Mm, Mammalian Phenotype Ontology

any structural anomaly of the cells involved in adaptive immune reactions of the body in most inflammatory and autoimmune diseases, including B cells, T cells and natural killer cells

Members (1477):
1700016L21Rik, 2310022B05Rik, 2810408A11Rik, 3425401B19Rik, 5730403I07Rik, 9430015G10Rik, AA467197, Abcb1a, Abcb4, Abcc2, Abcc5, Abcc9, Abce1, Abcg1, Abcg5, Abcg8, Abl1, Ablim3, Ace, Ackr3, Ackr4, Acoxl, Acp2, Acsl3, Acta2,
Ada, Adam28, Adap1, Adcyap1, Adgrf5, Adgrg3, Adipor1, Adipor2, Adm, Adora2a, Adrb3, Adrm1, Afdn, Aff1, Agk, Agtpbp1, Ahnak, Aicda, Aim2, Aire, Ajuba, Akap13, Akap9, Aldh1l2, Aldh2,
Alg1, Amdhd1, Amelx, Amt, Ang, Ank1, Anpep, Ap1g1, Apbb1ip, Apc, Apex2, Aplf, Apoe, Ar, Arb2a, Arhgap15, Arhgap17, Arhgap45, Arhgdia, Arhgdib, Arhgef1, Arhgef4, Arhgef6, Arid3a, Arid4a,
Arid5a, Arid5b, Arl4d, Arpc1b, Asah1, Asap1, Asb2, Asb7, Asl, Aspscr1, Asxl1, Atad2b, Atf2, Atg16l2, Atg4b, Atl2, Atm, Atn1, Atp11c, Atp13a5, Atp6v0d1, Avp, Avpr1a, B2m, B3galt2,
B3gnt5, B3gnt6, B4galnt2, B4galnt3, B4galt1, B4galt3, Babam1, Bach2, Bad, Bag3, Bahd1, Bank1, Batf, Batf3, Bax, Bbc3, Bbs5, Bckdha, Bcl10, Bcl11a, Bcl11b, Bcl2, Bcl2l1, Bcl2l11, Bcl3,
Bcl6, Bcl6b, Bclaf1, Bdp1, Bean1, Bhlhe40, Bhlhe41, Birc2, Birc3, Blnk, Bmal1, Bmf, Bmi1, Bnc1, Bpi, Braf, Brd2, Brpf1, Bscl2, Bsg, Bst1, Btbd1, Btbd3, Btf3, Btg1,
Btk, Btnl1, Btnl2, Btnl6, Btrc, C1ql3, C1ql4, C1qtnf6, C2cd3, C3ar1, C8a, C9orf72, Cab39, Cabp1, Cacnb4, Cacybp, Cadm1, Calcrl, Camsap3, Capza1, Car9, Card11, Card14, Carm1, Carmil2,
Casp3, Casp8, Cbfa2t3, Cbfb, Cbl, Cblif, Cbs, Cbx2, Ccdc171, Ccdc86, Ccdc88b, Ccl19, Ccl2, Ccl21a, Ccl25, Ccl27a, Ccl5, Ccnb2, Ccnd3, Ccr1, Ccr10, Ccr2, Ccr4, Ccr5, Ccr6,
Ccr7, Ccr9, Cd19, Cd1d1, Cd209a, Cd209b, Cd209d, Cd22, Cd247, Cd24a, Cd27, Cd274, Cd28, Cd36, Cd37, Cd38, Cd3d, Cd3e, Cd3g, Cd4, Cd40, Cd40lg, Cd44, Cd47, Cd48,
Cd5, Cd59a, Cd5l, Cd6, Cd69, Cd7, Cd70, Cd72, Cd74, Cd79a, Cd79b, Cd81, Cd83, Cd84, Cd86, Cd8a, Cd8b1, Cdc42, Cdc7, Cdh10, Cdh17, Cdhr3, Cdk6, Cdkn1a, Cdkn1b,
Cdkn2a, Cdkn2b, Cdkn2c, Cds2, Cebpb, Cebpe, Cfap119, Cfhr1, Cgrrf1, Chd2, Chd7, Chd8, Chi3l1, Chia1, Chordc1, Chrna5, Chrna7, Chrnb2, Chst1, Chst3, Churc1, Ciita, Cimap2, Cish, Ckb,
Clcnkb, Cldn3, Clec4a2, Clec4d, Clec4e, Clec4g, Clec4n, Clip2, Clock, Clpp, Clptm1l, Clspn, Clta, Cluh, Cmtm4, Cnot4, Cnpy2, Cobl, Cog6, Col10a1, Col1a2, Col3a1, Col4a3, Col4a5, Col7a1,
Colgalt2, Commd9, Comt, Copa, Coro1a, Cox14, Cpap, Cpm, Cps1, Cr2, Crbn, Crebbp, Crip3, Crlf2, Crtam, Crx, Csf1, Csf1r, Csf2ra, Csf3, Cstb, Ctla4, Ctsd, Ctse, Ctsl,
Cttnbp2, Cux1, Cx3cr1, Cxcl10, Cxcl12, Cxcl13, Cxcl16, Cxcl9, Cxcr2, Cxcr4, Cxcr5, Cycs, Cyld, Cyp19a1, Cyp1a1, Cyp27b1, Cyren, Cyrib, Cytip, Daam2, Dapp1, Dbn1, Dbr1, Dcaf12, Dcaf15,
Dcaf5, Dck, Dclre1c, Ddit3, Ddx52, Def6, Dele1, Dennd1b, Dennd5b, Dgka, Dgkz, Diaph1, Dicer1, Dkc1, Dkk3, Dlgap2, Dlk1, Dll1, Dmtf1, Dnajc11, Dnajc15, Dnajc3, Dnmt3b, Dntt, Dock10,
Dock11, Dock2, Dock8, Dok7, Dph6, Dpp4, Dsg3, Dtnbp1, Dtx1, Duox2, Duoxa2, Dusp10, Dusp14, Dusp4, Dusp5, Dyrk1b, Dyrk2, E2f1, E2f2, E2f4, Ebag9, Ebf1, Ebi3, Ecrg4, Ecsit,
Eef1a2, Efhd2, Eftud2, Egr1, Eif1ad, Elapor1, Elf1, Elf4, Elk4, Elmo1, Elmod1, Emsy, Entpd1, Entpd7, Eomes, Ep300, Epas1, Epdr1, Epg5, Epm2a, Eps15, Eps8l2, Ercc1, Ercc6l2, Erg,
Ern1, Esr1, Esr2, Ets1, Etv6, Ewsr1, Exo1, F3, Fabp1, Fads1, Fam110b, Fam120c, Fam221a, Fam234b, Fam3a, Fam72a, Fam76b, Fas, Fasl, Fbn1, Fbxl19, Fbxl3, Fbxo7, Fbxw16, Fbxw26,
Fbxw8, Fcamr, Fcgr2b, Fcmr, Fcrl2, Fdx2, Fen1, Fes, Ffar2, Fgd3, Fgf23, Fgfr4, Fgl1, Fgl2, Fhip1b, Fibcd1, Fli1, Flt3, Flt3l, Fndc3a, Fndc9, Fnip1, Fos, Foxn1, Foxn4,
Foxo3, Foxp1, Foxp2, Foxp3, Foxq1, Fshr, Fstl1, Ftx, Fubp1, Fus, Fyb1, Fyn, Fzd1, Fzd9, G6pc2, Gab3, Gabarapl2, Gabpa, Gadd45a, Gadd45b, Gadd45g, Galnt1, Galnt18, Galr1, Galr2,
Gapt, Gata1, Gata3, Gcnt1, Gcnt2, Gda, Gdf5, Gfi1, Gfi1b, Gimap1, Gimap3, Gimap5, Gimap6, Git2, Gk5, Glb1, Glb1l2, Glra2, Gm26330, Gm36723, Gm5148, Gm5544, Gmds, Gmps, Gnai2,
Gnrh1, Golga7b, Gon4l, Got1, Gp6, Gpatch2, Gpatch4, Gper1, Gpr15, Gpr15lg, Gpr174, Gpr18, Gpr183, Gpr83, Gpr89, Grap, Grap2, Grk6, Gsdma3, Gsx1, Gt(ROSA)26Sor, H2-Aa, H2-Ab1, H2-DMa, H2-K1,
H2-M3, H2-Oa, H2-Q10, H2ax, Havcr1, Havcr2, Hax1, Hbs1l, Hcar1, Hcfc2, Hcls1, Hcn2, Hcrt, Hcst, Hdac4, Hddc2, Hells, Hhat, Hivep2, Hivep3, Hmbox1, Hmgb1, Hmgn5, Hnrnpd, Hnrnph1,
Hnrnpll, Hoxc13, Hoxc4, Hprt1, Hr, Hrh1, Hsd17b11, Hspa9, Htr3a, Htra2, Icam1, Icos, Icosl, Id1, Id2, Id3, Ier3, Ifi44, Ifih1, Ifitm1, Ifnar1, Ifnar2, Ifnb1, Ifne, Ifng,
Ifngr1, Ifngr2, Igha, Ighd, Ighg1, Ighg2c, Ighm, Igkc, Iglc1, Igll1, Ikbkb, Ikbkg, Ikzf1, Ikzf3, Ikzf5, Il10, Il10ra, Il11ra1, Il13, Il13ra1, Il15, Il15ra, Il17a, Il17b, Il17c,
Il17f, Il17ra, Il17rb, Il18, Il18bp, Il1r1, Il1r2, Il1rl2, Il1rn, Il2, Il20rb, Il21, Il21r, Il23a, Il23r, Il25, Il27, Il27ra, Il2ra, Il2rb, Il2rg, Il33, Il36g, Il4, Il4ra,
Il5, Il5ra, Il6, Il6st, Il7, Il7r, Il9r, Immp2l, Impdh2, Ing1, Inpp5d, Iqce, Iqcm, Iqgap1, Irag1, Irak3, Irf1, Irf2, Irf4, Irf5, Irf8, Itch, Itfg2, Itga4, Itga6,
Itgad, Itgae, Itgal, Itgam, Itgb2, Itgb7, Itk, Itpkb, Jag2, Jak1, Jak2, Jak3, Jchain, Kat6a, Kcne1, Kctd9, Kdelr1, Kdm4c, Kdm8, Kif15, Kif5c, Kiss1r, Kit, Kitl, Kl,
Klf13, Klhdc2, Klhdc7b, Klhl14, Klhl29, Klhl6, Klk10, Klk8, Klrb1, Klrc1, Klrk1, Kmt2a, Kmt2e, Kras, Krt1, Krt34, Krtap8-1, Lag3, Lair1, Lama2, Lamp1, Lancl2, Lat, Lat2, Lbr,
Lck, Lcmt1, Lcn2, Lcp2, Ldb3, Lect2, Lep, Lepr, Lgals2, Lgals3, Lgals9, Lgmn, Lgr5, Lgr6, Lhcgr, Lif, Lig4, Lilrb4a, Lmbr1l, Lmod3, Lnx1, Lox, Lpin3, Lpxn, Lrba,
Lrfn2, Lrrc3, Lrrc8a, Lrrk1, Lsp1, Lta, Ltb, Ltbp3, Ltbr, Ltn1, Ly6a, Ly75, Ly86, Ly9, Lyg1, Lyl1, Lyn, Lyst, Macroh2a1, Madcam1, Magt1, Malt1, Maml1, Mamld1, Man2a1,
Man2b2, Map3k14, Map4k3, Map4k5, Mapk14, Mapk3, Mapk8, Mapk9, Mapkapk2, Marchf1, Marchf6, Marchf9, Mark2, Mavs, Mbd2, Mbd5, Mboat7, Mcl1, Mcm4, Mcph1, Mdc1, Mdm2, Mdm4, Mecom, Mefv,
Mertk, Mettl5, Mettl6, Mfap2, Mfng, Mfsd1, Mfsd2b, Mgat2, Mgat5b, Mgl2, Mgrn1, Micu1, Miga2, Mir125a, Mir142, Mir146, Mir148a, Mir150, Mir155, Mir181d, Mir210, Mir34a, Mki67, Mkrn2, Mlf1,
Mllt10, Mllt6, Mmgt2, Mmp19, Mmp20, Mmp9, Mmrn1, Morc3, Mospd2, Mpg, Mpp1, Mpzl2, Mr1, Mras, Mrc1, Mre11a, Ms4a1, Msh2, Msi2, Msn, Mta1, Mtor, Mtss1, Mtus1, Muc2,
Mxi1, Myb, Mybl1, Myc, Myct1, Myd88, Myo1g, Myoz1, Mysm1, Mzb1, N4bp1, Nbn, Ncaph2, Ncf2, Nckap1l, Ncoa3, Ncor1, Ncr1, Ndfip1, Ndst3, Nedd4, Nedd9, Nek8, Nfatc1, Nfatc2,
Nfatc2ip, Nfe2l2, Nfic, Nfil3, Nfkb1, Nfkb2, Nfkbia, Nfkbib, Nfkbid, Nfkbie, Nfkbiz, Nhej1, Niban3, Nipal3, Nipsnap3a, Nkg7, Nkx2-3, Nlk, Nlrc5, Nlrp1a, Nlrp3, Nlrp6, Nmt1, Nod2, Nos2,
Nos3, Notch1, Notch2, Notch3, Npas2, Npc2, Npy1r, Nqo2, Nr1d1, Nr3c1, Nras, Nrbp1, Nrde2, Nrip1, Nrxn1, Nsg1, Nsun5, Nub1, Nudcd3, Nup210, Nup98, Nwd2, Nxn, Obox7, Ociad1,
Otud7b, P2rx5, Pag1, Pank2, Pank3, Parl, Parp1, Parp14, Parvb, Patz1, Pawr, Pax1, Pax5, Paxx, Pbx1, Pbx4, Pcgf2, Pclaf, Pcna, Pcsk1, Pcsk9, Pdcd1, Pdcd1lg2, Pdgfc, Pdgfra,
Pdia6, Pdlim7, Pdpr, Pdzd8, Pepd, Pfas, Pfdn1, Pfkfb2, Pgap3, Pgap4, Pgf, Pgm3, Phb1, Phc1, Phf20, Phf20l1, Phf8, Phyh, Pi16, Pi4ka, Picalm, Pigr, Pik3ap1, Pik3c2a, Pik3cd,
Pik3cg, Pik3r1, Pik3r6, Pip4k2c, Pip4p1, Pirb, Pitx3, Pkhd1l1, Pkn1, Pknox1, Pla1a, Pla2g10, Pla2g2d, Pla2g6, Plag1, Plau, Plcd1, Plce1, Plcg2, Plcl2, Pld4, Plpp6, Pmaip1, Pms2, Pnma8b,
Pnp, Polb, Pole3, Pole4, Polg, Poll, Polm, Polq, Pou1f1, Pou2af1, Pou2af3, Pou2f2, Ppbp, Ppia, Ppic, Ppm1d, Ppm1m, Ppp1r18, Ppp3cb, Ppp4c, Ppp5c, Prdm1, Prdm11, Prdx1, Prf1,
Primpol, Prkab1, Prkcb, Prkcd, Prkce, Prkch, Prkcq, Prkcz, Prkdc, Prl7d1, Prmt3, Prps1, Prr7, Prss50, Prss54, Prss57, Psmb10, Psmb11, Psmb9, Psme3, Pstpip1, Ptch2, Ptcra, Ptdss1, Ptgdr,
Ptger1, Ptgs2, Ptpn11, Ptpn13, Ptpn2, Ptpn22, Ptpn6, Ptpn9, Ptprb, Ptprc, Ptprj, Pts, Pttg1, Pycard, Pycr2, Rab13, Rab19, Rabl3, Rac2, Rad50, Rag1, Rag2, Rap1gap, Rap1gds1, Rarres1,
Rasa3, Rasal3, Rasgrp1, Rasgrp3, Rassf2, Rassf5, Rc3h1, Reg3g, Rel, Rela, Relb, Relt, Retreg2, Rev1, Rev3l, Rexo2, Rft1, Rftn1, Rfx5, Rgs1, Rgs13, Rgs3, Rgs4, Rgs5, Rgs9,
Rhbdd3, Rhobtb1, Rhof, Rhoh, Ric1, Ric8b, Rif1, Rigi, Rinl, Ripk1, Rnase11, Rnd3, Rnf10, Rnf128, Rnf149, Rnf168, Rnf216, Rnf8, Rorc, Rpa1, Rpl22, Rragc, Rras, Rras2, Rsad2,
Rspo1, Rtp3, Runx1, Runx2, Runx3, Ruvbl2, Rwdd1, Rxra, Ryk, S1pr1, S1pr2, S1pr5, Samd3, Samsn1, Sash3, Satb1, Saxo1, Sbf1, Scarb2, Scarf1, Scmh1, Sdc4, Sec63, Secisbp2, Sell,
Selplg, Sema4a, Sema4d, Sema5b, Serf1, Serpina3g, Serpinb2, Serpinb9, Serpini2, Sesn1, Setd3, Setd5, Setx, Sfn, Sfrp1, Sgpl1, Sgsm1, Sh2b2, Sh2b3, Sh2d1a, Sh2d3c, Sh3bp2, Sharpin, Shcbp1, Shisa6,
Shld1, Siglec1, Siglecg, Siglech, Sik3, Sirpa, Sirt1, Sirt6, Sit1, Skint1, Skint2, Skp2, Sla, Sla2, Slc11a1, Slc12a2, Slc13a3, Slc19a1, Slc1a5, Slc28a3, Slc33a1, Slc35c1, Slc37a4, Slc39a3, Slc4a4,
Slc6a4, Slc7a7, Slco1a5, Slco4c1, Slfn2, Slx4, Smad3, Smad7, Smarcal1, Smc3, Smc5, Smcr8, Smoc1, Sms, Snai2, Snap25, Snd1, Snrnp40, Socs1, Socs4, Son, Sorbs1, Sox13, Sox21, Sox4,
Sox8, Sp3, Spata2, Spata31f3, Spen, Sphk1, Sphk2, Spi1, Spib, Spink14, Spink6, Spns2, Spp1, Sppl2a, Spred1, Spta1, Srpx, Ssbp2, St14, St3gal2, St3gal4, St6gal1, St6galnac2, St8sia1, Stat1,
Stat2, Stat3, Stat4, Stat5a, Stat5b, Stat6, Stim1, Sting1, Stk10, Stk17b, Stk26, Stk4, Stra6l, Stx11, Stx7, Sun1, Sun2, Susd6, Suz12, Swap70, Syk, Synj1, Synpo2, Sytl1, Tac4,
Tacc3, Taf15, Tagln2, Tank, Tap1, Tap2, Tapbp, Tarm1, Tbata, Tbk1, Tbkbp1, Tbrg1, Tbx21, Tcaim, Tcf12, Tcf3, Tcf4, Tcf7, Tcim, Tcirg1, Tdp2, Tdrd3, Tent5a, Tespa1, Tet2,
Tfap4, Tg, Tgfa, Tgfb1, Tgfbi, Thbs1, Themis, Thop1, Ticam1, Tifab, Timd2, Timd4, Timd6, Timmdc1, Timp2, Tle4, Tlr2, Tlr4, Tlr7, Tlr8, Tlx1, Tm7sf2, Tmc6, Tmc8, Tmem100,
Tmem121b, Tmem126a, Tmem127, Tmem150b, Tmem60, Tmprss6, Tmub2, Tnf, Tnfaip3, Tnfaip8l2, Tnfrsf10b, Tnfrsf11a, Tnfrsf11b, Tnfrsf13b, Tnfrsf13c, Tnfrsf17, Tnfrsf1a, Tnfrsf1b, Tnfrsf21, Tnfrsf25, Tnfrsf8, Tnfrsf9, Tnfsf10, Tnfsf11, Tnfsf12,
Tnfsf13, Tnfsf13b, Tnfsf14, Tnfsf15, Tnip1, Tnk2, Tom1l2, Tor3a, Tox, Tox2, Tpm4, Tpp2, Tppp3, Traf1, Traf2, Traf3, Traf3ip2, Traf3ip3, Traf6, Traj18, Traj33, Trappc9, Trbv13-2, Trbv14, Trdmt1,
Trex1, Trf, Trgc1, Trib2, Trim30a, Trim39, Trim56, Trim9, Trp53, Trp53bp1, Tsc22d2, Tsc22d3, Tshr, Tslp, Tspo, Tst, Ttc28, Ttc7, Tti2, Ttll11, Tusc2, Twsg1, Txlna, Txnip, Tyk2,
Tyrobp, Ubd, Ube2b, Ube2j2, Ube3c, Ugcg, Uhrf1, Uhrf2, Unc13d, Unc93b1, Ung, Upf3b, Urah, Usp12, Usp17lc, Usp18, Usp32, Usp42, Usp54, Vav1, Vav2, Vcam1, Vdr, Vegfa, Vpreb1a,
Vps13a, Vps13b, Vps33a, Vsig4, Vtcn1, Was, Wbp1l, Wdr41, Wipf1, Wnt1, Wnt4, Wrnip1, Xbp1, Xcl1, Xpa, Xpnpep1, Xrcc5, Xrcc6, Ydjc, Yod1, Ywhaz, Zap70, Zbtb1, Zbtb16, Zbtb7a,
Zbtb7b, Zc3h12a, Zc3h12c, Zc3h12d, Zc3h8, Zdhhc2, Zeb1, Zfand2b, Zfp207, Zfp260, Zfp318, Zfp335, Zfp35, Zfp36, Zfp420, Zfp469, Zfp474, Zfp574, Zfp595, Zfp616, Zfp683, Zfp771, Zfyve16, Zranb1, Zrsr2,
Zscan10, Zswim1

Exact source: MP:0002619
